# Aplasia/Hypoplasia of the fibula

Organism: Homo sapiens
Source: Human Phenotype Ontology gene annotations

Absence or underdevelopment of the fibula.

Genes with this phenotype in their diseases (5):
- BMPR1B (bone morphogenetic protein receptor type 1B): Fibular aplasia-complex brachydactyly syndrome (ORPHA:2639, very frequent)
- FLNB (filamin B): Boomerang dysplasia (ORPHA:1263, very frequent)
- GDF5 (growth differentiation factor 5): Fibular aplasia-complex brachydactyly syndrome (ORPHA:2639, very frequent)
- SHOX (SHOX homeobox): Langer mesomelic dysplasia (ORPHA:2632, very frequent)
- WNT7A (Wnt family member 7A): Fuhrmann syndrome (OMIM:228930, very frequent)

Further genes annotated to more specific terms (27):
- INPPL1 (inositol polyphosphate phosphatase like 1)
- CEP120 (centrosomal protein 120)
- MET (MET proto-oncogene, receptor tyrosine kinase)
- AFF3 (ALF transcription elongation factor 3)
- IFT140 (intraflagellar transport 140)
- FLNA (filamin A)
- PTH1R (parathyroid hormone 1 receptor)
- LMBR1 (limb development membrane protein 1)
- IFT122 (intraflagellar transport 122)
- SOX9 (SRY-box transcription factor 9)
- COG4 (component of oligomeric golgi complex 4)
- INTU (inturned planar cell polarity protein)
- TBX15 (T-box transcription factor 15)
- BHLHA9 (basic helix-loop-helix family member a9)
- AFF4 (ALF transcription elongation factor 4)
- CPLANE1 (ciliogenesis and planar polarity effector complex subunit 1)
- ATR (ATR checkpoint kinase)
- SLC35D1 (solute carrier family 35 member D1)
- FZD2 (frizzled class receptor 2)
- SF3B4 (splicing factor 3b subunit 4)
- RBM8A (RNA binding motif protein 8A)
- EIF4A3 (eukaryotic translation initiation factor 4A3)
- DYNC2H1 (dynein cytoplasmic 2 heavy chain 1)
- GPC6 (glypican 6)
- AMER1 (APC membrane recruitment protein 1)
- SMOC1 (SPARC related modular calcium binding 1)
- COL11A1 (collagen type XI alpha 1 chain)

Identifier: HP:0006492
Synonyms: Absent/small calf bone; Absent/underdeveloped calf bone; Fibular aplasia/hypoplasia; Hypoplastic/aplastic fibulae
Parent terms: is a Abnormal fibula morphology; is a Aplasia/hypoplasia involving bones of the lower limbs
Child terms with annotated genes: Fibular aplasia (10); Fibular hypoplasia (26)
